Organism: Homo sapiens
Source: Probes & Drugs

Targets (8):
- PIP4K2C (phosphatidylinositol-5-phosphate 4-kinase type 2 gamma): biochemical pActivity 6.12
- LMNA (lamin A/C): biochemical pActivity 4.5
- FTL (ferritin light chain): biochemical pActivity 4.4
- NPSR1 (neuropeptide S receptor 1): biochemical pActivity 4.9
- MAPT (microtubule associated protein tau): biochemical pActivity 4.5
- RORC (RAR related orphan receptor C): biochemical pActivity 5.5
- HTT (huntingtin): biochemical pActivity 4.55
- MCOLN3 (mucolipin TRP cation channel 3): cellular pActivity 5.88

Compound: PD227736
